# ENFLURANE

Organism: Homo sapiens
Source: Probes & Drugs

Targets (99):
- ATP2A1 (ATPase sarcoplasmic/endoplasmic reticulum Ca2+ transporting 1): stimulator, inhibitor
- ATP2C1 (ATPase secretory pathway Ca2+ transporting 1): inhibitor
- CACNA1A (calcium voltage-gated channel subunit alpha1 A): activator, inhibitor
- CACNA1B (calcium voltage-gated channel subunit alpha1 B): activator, inhibitor
- CACNA1C (calcium voltage-gated channel subunit alpha1 C): activator, inhibitor
- CACNA1D (calcium voltage-gated channel subunit alpha1 D): activator, inhibitor
- CACNA1E (calcium voltage-gated channel subunit alpha1 E): activator, inhibitor
- CACNA1F (calcium voltage-gated channel subunit alpha1 F): activator, inhibitor
- CACNA1G (calcium voltage-gated channel subunit alpha1 G): activator, inhibitor
- CACNA1H (calcium voltage-gated channel subunit alpha1 H): activator, inhibitor
- CACNA1I (calcium voltage-gated channel subunit alpha1 I): activator, inhibitor
- CACNA1S (calcium voltage-gated channel subunit alpha1 S): activator, inhibitor
- CACNA2D1 (calcium voltage-gated channel auxiliary subunit alpha2delta 1): activator, inhibitor
- CACNA2D2 (calcium voltage-gated channel auxiliary subunit alpha2delta 2): activator, inhibitor
- CACNA2D3 (calcium voltage-gated channel auxiliary subunit alpha2delta 3): activator, inhibitor
- CACNA2D4 (calcium voltage-gated channel auxiliary subunit alpha2delta 4): activator, inhibitor
- CACNB1 (calcium voltage-gated channel auxiliary subunit beta 1): activator, inhibitor
- CACNB2 (calcium voltage-gated channel auxiliary subunit beta 2): activator, inhibitor
- CACNB3 (calcium voltage-gated channel auxiliary subunit beta 3): activator, inhibitor
- CACNB4 (calcium voltage-gated channel auxiliary subunit beta 4): activator, inhibitor
- CACNG1 (calcium voltage-gated channel auxiliary subunit gamma 1): activator, inhibitor
- CACNG2 (calcium voltage-gated channel auxiliary subunit gamma 2): activator, inhibitor
- CACNG3 (calcium voltage-gated channel auxiliary subunit gamma 3): activator, inhibitor
- CACNG4 (calcium voltage-gated channel auxiliary subunit gamma 4): activator, inhibitor
- CACNG5 (calcium voltage-gated channel auxiliary subunit gamma 5): activator, inhibitor
- CACNG6 (calcium voltage-gated channel auxiliary subunit gamma 6): activator, inhibitor
- CACNG7 (calcium voltage-gated channel auxiliary subunit gamma 7): activator, inhibitor
- CACNG8 (calcium voltage-gated channel auxiliary subunit gamma 8): activator, inhibitor
- GABRA1 (gamma-aminobutyric acid type A receptor subunit alpha1): potentiator
- GABRA2 (gamma-aminobutyric acid type A receptor subunit alpha2): potentiator
- GABRA3 (gamma-aminobutyric acid type A receptor subunit alpha3): potentiator
- GABRA4 (gamma-aminobutyric acid type A receptor subunit alpha4): potentiator
- GABRA5 (gamma-aminobutyric acid type A receptor subunit alpha5): potentiator
- GABRA6 (gamma-aminobutyric acid type A receptor subunit alpha6): potentiator
- GABRB1 (gamma-aminobutyric acid type A receptor subunit beta1): potentiator
- GABRB2 (gamma-aminobutyric acid type A receptor subunit beta2): potentiator
- GABRB3 (gamma-aminobutyric acid type A receptor subunit beta3): potentiator
- GABRD (gamma-aminobutyric acid type A receptor subunit delta): potentiator
- GABRE (gamma-aminobutyric acid type A receptor subunit epsilon): potentiator
- GABRG1 (gamma-aminobutyric acid type A receptor subunit gamma1): potentiator
- GABRG2 (gamma-aminobutyric acid type A receptor subunit gamma2): potentiator
- GABRG3 (gamma-aminobutyric acid type A receptor subunit gamma3): potentiator
- GABRP (gamma-aminobutyric acid type A receptor subunit pi): potentiator
- GABRQ (gamma-aminobutyric acid type A receptor subunit theta): potentiator
- GLRA1 (glycine receptor alpha 1): positive modulator; drug target
- GLRB (glycine receptor beta): positive modulator; drug target
- GRIN1 (glutamate ionotropic receptor NMDA type subunit 1): antagonist
- GRIN2A (glutamate ionotropic receptor NMDA type subunit 2A): antagonist
- GRIN2B (glutamate ionotropic receptor NMDA type subunit 2B): antagonist
- GRIN2C (glutamate ionotropic receptor NMDA type subunit 2C): antagonist
- GRIN2D (glutamate ionotropic receptor NMDA type subunit 2D): antagonist
- GRIN3A (glutamate ionotropic receptor NMDA type subunit 3A): antagonist
- GRIN3B (glutamate ionotropic receptor NMDA type subunit 3B): antagonist
- KCNA1 (potassium voltage-gated channel subfamily A member 1): activator, inhibitor
- KCNA10 (potassium voltage-gated channel subfamily A member 10): activator, inhibitor
- KCNA2 (potassium voltage-gated channel subfamily A member 2): activator, inhibitor
- KCNA3 (potassium voltage-gated channel subfamily A member 3): activator, inhibitor
- KCNA4 (potassium voltage-gated channel subfamily A member 4): activator, inhibitor
- KCNA5 (potassium voltage-gated channel subfamily A member 5): activator, inhibitor
- KCNA6 (potassium voltage-gated channel subfamily A member 6): activator, inhibitor
- KCNAB1 (potassium voltage-gated channel subfamily A regulatory beta subunit 1): activator, inhibitor
- KCNAB2 (potassium voltage-gated channel subfamily A regulatory beta subunit 2): activator, inhibitor
- KCNB1 (potassium voltage-gated channel subfamily B member 1): activator, inhibitor
- KCNB2 (potassium voltage-gated channel subfamily B member 2): activator, inhibitor
- KCNC1 (potassium voltage-gated channel subfamily C member 1): activator, inhibitor
- KCNC2 (potassium voltage-gated channel subfamily C member 2): activator, inhibitor
- KCNC3 (potassium voltage-gated channel subfamily C member 3): activator, inhibitor
- KCNC4 (potassium voltage-gated channel subfamily C member 4): activator, inhibitor
- KCND1 (potassium voltage-gated channel subfamily D member 1): activator, inhibitor
- KCND2 (potassium voltage-gated channel subfamily D member 2): activator, inhibitor
- KCND3 (potassium voltage-gated channel subfamily D member 3): activator, inhibitor
- KCNE1 (potassium voltage-gated channel subfamily E regulatory subunit 1): activator, inhibitor
- KCNE2 (potassium voltage-gated channel subfamily E regulatory subunit 2): activator, inhibitor
- KCNE3 (potassium voltage-gated channel subfamily E regulatory subunit 3): activator, inhibitor
- KCNE4 (potassium voltage-gated channel subfamily E regulatory subunit 4): activator, inhibitor
- KCNE5 (potassium voltage-gated channel subfamily E regulatory subunit 5): activator, inhibitor
- KCNF1 (potassium voltage-gated channel modifier subfamily F member 1): activator, inhibitor
- KCNG1 (potassium voltage-gated channel modifier subfamily G member 1): activator, inhibitor
- KCNG2 (potassium voltage-gated channel modifier subfamily G member 2): activator, inhibitor
- KCNG3 (potassium voltage-gated channel modifier subfamily G member 3): activator, inhibitor
- KCNG4 (potassium voltage-gated channel modifier subfamily G member 4): activator, inhibitor
- KCNH1 (potassium voltage-gated channel subfamily H member 1): activator, inhibitor
- KCNH2 (potassium voltage-gated channel subfamily H member 2): activator, inhibitor
- KCNH3 (potassium voltage-gated channel subfamily H member 3): activator, inhibitor
- KCNH4 (potassium voltage-gated channel subfamily H member 4): activator, inhibitor
- KCNH5 (potassium voltage-gated channel subfamily H member 5): activator, inhibitor
- KCNH6 (potassium voltage-gated channel subfamily H member 6): activator, inhibitor
- KCNH7 (potassium voltage-gated channel subfamily H member 7): activator, inhibitor
- KCNH8 (potassium voltage-gated channel subfamily H member 8): activator, inhibitor
- KCNK10 (potassium two pore domain channel subfamily K member 10): opener; drug target
- KCNQ1 (potassium voltage-gated channel subfamily Q member 1): activator, inhibitor
- KCNQ2 (potassium voltage-gated channel subfamily Q member 2): activator, inhibitor
- KCNQ3 (potassium voltage-gated channel subfamily Q member 3): activator, inhibitor
- KCNQ4 (potassium voltage-gated channel subfamily Q member 4): activator, inhibitor
- KCNQ5 (potassium voltage-gated channel subfamily Q member 5): activator, inhibitor
- KCNS1 (potassium voltage-gated channel modifier subfamily S member 1): activator, inhibitor
- KCNS3 (potassium voltage-gated channel modifier subfamily S member 3): activator, inhibitor
- KCNV1 (potassium voltage-gated channel modifier subfamily V member 1): activator, inhibitor
- KCNV2 (potassium voltage-gated channel modifier subfamily V member 2): activator, inhibitor
